Disease: color blindness
Species: Saccharomyces cerevisiae S288C
Database: Alliance of Genome Resources disease annotations
Description: A blindness that is characterized by the inability or decreased ability to see color, or perceive color differences, under normal lighting conditions.
Identifier: DOID:13399
Synonyms: color vision defect; color vision defects; color vision deficiency; colour blindnes; colour blindness; colour vision deficiency
Parent terms: is a blindness
Child terms with annotated genes: achromatopsia (2)
Evidence codes: IEA electronic annotation

Associated genes (2):
- GPA1 (guanine nucleotide-binding protein subunit alpha): implicated via orthology, IEA based on GNAT2 (Hsa)
- GPA2 (guanine nucleotide-binding protein subunit alpha): implicated via orthology, IEA based on GNAT2 (Hsa)
